Organism: Arabidopsis thaliana
Source: Gene Ontology annotations
Aspect: biological process
Evidence codes: IDA direct assay; IEA electronic annotation

Genes annotated directly (5):
- G3Pp3 (Major facilitator superfamily protein): involved in, IEA
- G3Pp4 (Major facilitator superfamily protein): involved in, IEA
- G3Pp5 (Major facilitator superfamily protein): involved in, IEA
- GPT1 (glucose 6-phosphate/phosphate translocator 1): involved in, IDA PMID:15722468
- GPT2: involved in, IDA PMID:15722468

GO term: glucose-6-phosphate transport
The directed movement of glucose-6-phosphate into, out of or within a cell, or between cells, by means of some agent such as a transporter or pore. Glucose-6-phosphate is a monophosphorylated derivative of glucose with the phosphate group attached to C-6.
Identifier: GO:0015760
Parent terms: is a hexose phosphate transport
